PMC3766266-1476-4598-12-70-S2.xlsx-DePreterMcArdleWilzén 14 Up-GeneID
Homo sapiens, Enrichr library Rummagene signatures

Study: PMC3766266
Set type: gene sets mined from supplementary tables of open-access papers
Resource: https://rummagene.com/

Labelled up (255):
A2M, ABCA8, ACACB, ACP6, ADAM23, ADCY3, ADH1A, ADH1B, ADH1C, AHNAK, AKR1C1, AKR1C2, AKR1C3, AKR1C4, ANGPTL7, ANXA1, ANXA11, ANXA2, ANXA2P2, APOD, APOL1, APOL2, ARHGAP15, ARHGAP19, ARHGEF10,
ARHGEF6, ARPC1B, ASPA, ATP1A2, AVPI1, AXL, BACE2, C1R, C1S, C2CD2, C3, CALCA, CAPN3, CAVIN1, CAVIN3, CCND2, CDH19, CEBPB, CEBPD, CFH, CFI, CGA, CLU, COL14A1, COL5A3,
COL9A3, COPZ2, CREB3L2, CRH, CRISPLD2, CRLF1, CRYAB, CTDSPL, CTSO, CYP1B1, DAG1, DCN, DENND2B, DHRS3, DUSP3, ECHDC2, EFEMP2, EGFR, EMP2, EMP3, ENDOD1, ERBB3, FAM114A1, FAS, FBLN2,
FBN1, FERMT2, FGL2, FLNB, FLRT2, FMO2, FOXO1, FST, FSTL3, FXYD1, GAS2L1, GAS7, GBP1, GBP2, GBP3, GPC3, GPM6B, GPR17, GPX3, GRB14, GSN, HEPH, HLA-DMA, ID3, IFI27,
IFI27L1, IFI27L2, IFI44, IFITM2, IFITM3, IGF1, IGFBP4, IGFBP6, IKBKB, IL13RA1, INF2, INSIG1, ITGA6, ITGA7, ITGB4, ITGB8, ITIH5, ITPR3, ITSN1, KANK2, KCTD12, KLF9, LAMA2, LAMB2, LAMC1,
LIMCH1, LMTK1, LTBP4, LUM, MAL, MAMLD1, MAP4, MBD2, MBP, METRN, MIA, MICALL2, MPZ, MT1X, MT2A, MX1, MX2, MXRA8, MYOF, MYOT, NBN, NCOR2, NDRG2, NIBAN1, NOTCH1,
NR2F2, NR4A2, NRN1, NRXN1, NRXN3, OLFML3, PALLD, PAMR1, PCSK5, PDE4A, PDGFRA, PDGFRL, PDZD2, PER1, PIEZO1, PLAAT3, PLCE1, PLLP, PLOD3, PLP1, PLPP3, PMP2, PPARD, PPT2, PRELP,
PRSS23, PTPRZ1, PTX3, PXDC1, RAB20, RAB31, RARRES2, RELN, RGL1, RHBDF1, RHOG, RNASE1, RUNX1, RXRA, S100A10, S100A4, S100A6, S100B, SAMHD1, SASH1, SDC4, SEMA3B, SERPINA3, SERPINF1, SERPING1,
SERTAD2, SFRP4, SLC15A3, SLC35D2, SNCA, SOX10, SP100, SP110, SPON2, SPTBN1, SQSTM1, SRPX, SRPX2, SSPN, ST6GALNAC2, STARD13, STAT6, STOM, SYDE1, SYNGR1, SYNPO, TACC1, TENT5A, TFAP2A, TFE3,
TFPI, TGFBI, TGFBR3, TGIF2, THBD, THBS4, TMEM109, TMEM140, TNFRSF10A, TNFRSF10B, TNFRSF10C, TNFRSF10D, TNFRSF12A, TNFRSF1A, TNS1, TNXA, TNXB, TPCN1, TPP1, TSPAN8, TSPO, TULP3, VAMP5, VSIG4, WARS1,
WIPI1, WLS, YBX3, ZCCHC24, ZNF536
